# PMC2998559__F1

Organism: Homo sapiens
Source: Harmonizome dataset PFOCR Pathway Figure Associations 2023
Set type: pathway

Model Depicting major molecules and events in mast cell activation (Pathway Figure Optical Character Recognition, )

Genes (7):
- BTK (Bruton tyrosine kinase)
- GAB2 (GRB2 associated binding protein 2)
- GRB2 (growth factor receptor bound protein 2)
- LAT (linker for activation of T cells)
- LYN (LYN proto-oncogene, Src family tyrosine kinase)
- MALT1 (MALT1 paracaspase)
- SYK (spleen associated tyrosine kinase)

Study: PMC2998559
Link: https://pfocr.wikipathways.org/figures/PMC2998559__F1.html
